# Endometrial carcinoma

Organism: Homo sapiens
Source: Human Phenotype Ontology gene annotations

A carcinoma of the endometrium, the mucous lining of the uterus.

Genes with this phenotype in their diseases (19):
- BMPR1A (bone morphogenetic protein receptor type 1A): Hereditary mixed polyposis syndrome (ORPHA:157794, very rare)
- CDH1 (cadherin 1): endometrial cancer (OMIM:608089)
- EPCAM (epithelial cell adhesion molecule): Lynch syndrome (ORPHA:144, occasional); Lynch syndrome 8 (OMIM:613244, 1/9)
- GREM1 (gremlin 1, DAN family BMP antagonist): Hereditary mixed polyposis syndrome (ORPHA:157794, very rare)
- KRAS (KRas proto-oncogene, GTPase): Lynch syndrome (ORPHA:144, occasional)
- MLH1 (mutL homolog 1): Lynch syndrome (ORPHA:144, occasional)
- MLH3 (mutL homolog 3): endometrial cancer (OMIM:608089)
- MSH2 (mutS homolog 2): Lynch syndrome (ORPHA:144, occasional)
- MSH3 (mutS homolog 3): endometrial cancer (OMIM:608089)
- MSH6 (mutS homolog 6): Lynch syndrome (ORPHA:144, occasional); Lynch syndrome 5 (OMIM:614350); endometrial cancer (OMIM:608089)
- NTHL1 (nth like DNA glycosylase 1): NTHL1-related polyposis (ORPHA:454840, frequent); familial adenomatous polyposis 3 (OMIM:616415, 2/3)
- PIK3CA (phosphatidylinositol-4,5-bisphosphate 3-kinase catalytic subunit alpha): Lynch syndrome (ORPHA:144, occasional)
- PMS1 (PMS1 homolog 1, mismatch repair system component): Lynch syndrome (ORPHA:144, occasional)
- PMS2 (PMS1 homolog 2, mismatch repair system component): Lynch syndrome (ORPHA:144, occasional); Lynch syndrome 4 (OMIM:614337)
- POLD1 (DNA polymerase delta 1, catalytic subunit): POLD1-related polyposis and colorectal cancer syndrome (OMIM:612591); Polymerase proofreading-related polyposis (ORPHA:447877, frequent)
- POLE (DNA polymerase epsilon, catalytic subunit): Polymerase proofreading-related polyposis (ORPHA:447877, frequent)
- PTEN (phosphatase and tensin homolog): Cowden syndrome (ORPHA:201, occasional)
- SLC6A17 (solute carrier family 6 member 17): Progressive essential tremor-speech impairment-facial dysmorphism-intellectual disability-abnormal behavior syndrome (ORPHA:457212, occasional)
- TGFBR2 (transforming growth factor beta receptor 2): Lynch syndrome (ORPHA:144, occasional)

Identifier: HP:0012114
Parent terms: is a Uterine neoplasm; is a Abnormal endometrium morphology
